Gene list: GOMF_GLCNAC_2_PP_DOL_MANNOSYLTRANSFERASE_ACTIVITY
Species: Homo sapiens
Database: MSigDB 2026.2.Hs, GO molecular function
Description: GlcNAc(2)-PP-Dol mannosyltransferase activity
Exact source: GO:0120562

Members (6):
- ALG1 (ALG1 chitobiosyldiphosphodolichol beta-mannosyltransferase)
- ALG11 (ALG11 alpha-1,2-mannosyltransferase)
- ALG12 (ALG12 alpha-1,6-mannosyltransferase)
- ALG2 (ALG2 alpha-1,3/1,6-mannosyltransferase)
- ALG3 (ALG3 alpha-1,3- mannosyltransferase)
- ALG9 (ALG9 alpha-1,2-mannosyltransferase)
